developmental and epileptic encephalopathy 34
Drosophila melanogaster, Alliance of Genome Resources disease annotations

A developmental and epileptic encephalopathy characterized by infantile onset of refractory migrating focal seizures, developmental regression and severe global impairment that has material basis in homozygous or compound heterozygous mutation in the SLC12A5 gene on chromosome 20q12.

Identifier: DOID:0080460
Synonyms: DEE34; early infantile epileptic encephalopathy 34; EIEE34
Parent terms: is a early infantile epileptic encephalopathy; is a autosomal recessive disease; is a developmental and epileptic encephalopathy
Evidence codes: IEA electronic annotation

Associated genes (1):
- kcc (kazachoc): implicated via orthology, IEA based on SLC12A5 (Hsa)
